# ITIH2

Organism: Homo sapiens
Source: Harmonizome dataset NURSA Protein-Protein Interactions
Set type: interacting protein
Association: protein-protein associations by co-occurrence of proteins in complexes recovered using IP-MS
Measurement: protein complex by immuno-precipitation followed by mass spectrometry

inter-alpha-trypsin inhibitor heavy chain 2. The inter-alpha-trypsin inhibitors (ITI) are a family of structurally related plasma serine protease inhibitors involved in extracellular matrix stabilization and in prevention of tumor metastasis. The ITI family contains multiple proteins made up of a light chain (see MIM 176870) and a variable number of heavy chains (Salier et al., 1987 [PubMed 2446322]; Himmelfarb et al., 2004 [PubMed 14744536]).[supplied by OMIM, Nov 2009] (NCBI Entrez Gene Database, 3698)

Genes (2):
- PTPN1 (protein tyrosine phosphatase non-receptor type 1)
- MGA (MAX dimerization protein MGA)

Link: http://www.ncbi.nlm.nih.gov/gene/3698
